Set: TTC17
Species: Homo sapiens
Database: Enrichr library BioPlex 2017
Set type: proteins that physically interact with the named protein or belong to its complex
Resource: http://bioplex.hms.harvard.edu/

Genes (23):
- GABRE (gamma-aminobutyric acid type A receptor subunit epsilon)
- GABRA3 (gamma-aminobutyric acid type A receptor subunit alpha3)
- DEFA1 (defensin alpha 1)
- LYZL2 (lysozyme like 2)
- OS9 (OS9 endoplasmic reticulum lectin)
- NAAA (N-acylethanolamine acid amidase)
- PCDHB11 (protocadherin beta 11)
- TNFSF13B (TNF superfamily member 13b)
- HTR3A (5-hydroxytryptamine receptor 3A)
- SCGB2A2 (secretoglobin family 2A member 2)
- GABRD (gamma-aminobutyric acid type A receptor subunit delta)
- ZACN (zinc activated ion channel)
- PTCH1 (patched 1)
- ENPP7 (ectonucleotide pyrophosphatase/phosphodiesterase 7)
- P2RX5 (purinergic receptor P2X 5)
- GRAMD1B (GRAM domain containing 1B)
- LMAN2L (lectin, mannose binding 2 like)
- PVRIG (PVR related immunoglobulin domain containing)
- LRRTM1 (leucine rich repeat transmembrane neuronal 1)
- LYZL1 (lysozyme like 1)
- PLXDC2 (plexin domain containing 2)
- MCOLN3 (mucolipin TRP cation channel 3)
- ADAM33 (ADAM metallopeptidase domain 33)
